Nup93-1 (Nucleoporin 93kD-1)
Drosophila melanogaster, TFLink, small- and large-scale evidence

Targets (3):
CG43293, D19B, Ppa
